Organism: Arabidopsis thaliana
Source: AGRIS AtRegNet (part 1 of 4)

DAP-seq targets, PMID 27203113 (9223):
3BETAHSD/D2, 3xHMG-box1, 4CL1, 4CL5, 4CL8, 5-FCL, A/N-InvC, A/N-InvD, AAE15, AAE16, AAE17, AAE18, AAE3, AAP1, AAP3, AAP5, AAP7, AAPT2, AARE, ABA2, ABA4, ABCA1, ABCA3, ABCA4, ABCA8,
ABCA9, ABCB18, ABCB19, ABCB2, ABCB22, ABCB25, ABCB27, ABCB9, ABCC1, ABCC12, ABCC2, ABCC3, ABCC4, ABCC8, ABCD1, ABCF1, ABCG1, ABCG10, ABCG11, ABCG12, ABCG14, ABCG16, ABCG18, ABCG21, ABCG22,
ABCG23, ABCG25, ABCG3, ABCG32, ABCG34, ABCG39, ABCG40, ABCG41, ABCG5, ABCG6, ABCG9, ABCI11, ABCI14, ABCI20, ABF3, ABF4, ABI1, ABI5, ABIL2, ABIL3, ABO1, ABO3, ABO5, ABP1, ABR1,
ABS2, ACA1, ACA11, ACA4, ACBP1, ACBP3, ACC1, ACD32.1, ACD5, ACD6, ACDO1, ACHT3, ACHT4, ACHT5, ACL, ACL5, ACLB-1, ACO1, ACO2, ACO3, ACP2, ACR10, ACR11, ACR4, ACR8,
ACR9, ACS, ACS11, ACS6, ACS7, ACT11, ACT7, ACT9, ADF10, ADF5, ADG1, ADK1, ADNT1, ADR1-L2, ADS1, ADS2, ADSS, ADT1, ADT2, ADT4, AFB4, AFP1, AFR, AG, AGD2,
AGD6, AGD9, AGF2, AGG3, AGK2, AGL103, AGL104, AGL12, AGL15, AGL16, AGL18, AGL20, AGL24, AGL28, AGL34, AGL36, AGL42, AGL46, AGL56, AGL6, AGL62, AGL67, AGL71, AGL72, AGL79,
AGL8, AGL87, AGL97, AGO10, AGO3, AGO6, AGO7, AGP10, AGP14, AGP15, AGP21, AGP25, AGP27, AGP31, AGP4, AGP5, AGP9, AGY1, AHBP-1B, AHG11, AHL18, AHL22, AHP3, AIG1, AIL6,
AIL7, AILP1, AIRP2, AK-HSDH II, AKINBETA1, AL5, AL6, ALB3, ALB4, ALDH2B4, ALDH2C4, ALDH3H1, ALDH7B4, ALE1, ALG10, ALG3, ALL1, ALMT9, ALN, ALPHA DOX2, ALPHA-SNAP2, ALPHA-VPE, ALY1, ALY3, AMSH1,
AMSH3, AMT1;2, AMY1, ANAC026, ANAC087, ANL2, ANT, ANTR2, ANX2, AO1, AOAT2, AOC3, AOP2, AOR, AOS, AOX1A, AP3, APC3, APC4, APC8, APG7, APG8A, APK, APK1A, APK3,
APL, APM1, APO1, APO4, APR1, APRL6, APRR2, APRR6, APS2, APS3, APT1, APT2, APT3, APT4, APY2, AR401, AR791, ARA-2, ARA1, ARA12, ARA4, ARA6, ARABIDILLO-2, ARAC9, ARAD1,
ARC5, ARD1, ARD3, AREB3, ARF1, ARF10, ARF12, ARF16, ARF17, ARF18, ARF3, ARF4, ARF9, ARFA1B, ARFB1A, ARFB1C, ARG1, ARGAH1, ARI12, ARI13, ARI14, ARI2, ARI5, ARI6, ARI8,
ARI9, ARIA, ARK3, ARL2, ARLA1C, ARO1, ARO4, ARP1, ARP4, ARP4A, ARP9, ARPC4, ARR11, ARR15, ARR4, ARR6, ARR7, ArRABA1h, AS1, AS2, ASA1, ASD2, ASE1, ASE3, ASG2,
ASG4, ASL1, ASL15, ASL5, ASL9, ASML2, ASP2, ASP4, ASPG1, ASY3, AT-HF, AT-HSFB2B, AT-IE, At17.1, AT1G01115, AT1G01225, AT1G01250, AT1G01300, AT1G01305, AT1G01320, AT1G01390, AT1G01450, AT1G01630, AT1G01830, AT1G01840,
AT1G01930, AT1G02020, AT1G02074, AT1G02080, AT1G02150, AT1G02180, AT1G02228, AT1G02305, AT1G02380, AT1G02391, AT1G02470, AT1G02490, AT1G02610, AT1G02620, AT1G02630, AT1G02650, AT1G02710, AT1G02750, AT1G02760, AT1G03040, AT1G03270, AT1G03280, AT1G03320, AT1G03365, AT1G03440,
AT1G03457, AT1G03580, AT1G03590, AT1G03730, AT1G03820, AT1G04000, AT1G04040, AT1G04140, AT1G04150, AT1G04171, AT1G04300, AT1G04330, AT1G04430, AT1G04445, AT1G04480, AT1G04670, AT1G04684, AT1G04720, AT1G04790, AT1G04800, AT1G04880, AT1G04900, AT1G04990, AT1G05020, AT1G05060,
AT1G05070, AT1G05085, AT1G05205, AT1G05310, AT1G05450, AT1G05520, AT1G05540, AT1G05577, AT1G05640, AT1G05675, AT1G05710, AT1G05740, AT1G05785, AT1G05790, AT1G05805, AT1G05894, AT1G05920, AT1G05950, AT1G06020, AT1G06100, AT1G06137, AT1G06149, AT1G06200, AT1G06340, AT1G06360,
AT1G06450, AT1G06475, AT1G06500, AT1G06550, AT1G06640, AT1G06710, AT1G06720, AT1G06890, AT1G06960, AT1G06980, AT1G07030, AT1G07100, AT1G07200, AT1G07210, AT1G07280, AT1G07300, AT1G07440, AT1G07473, AT1G07520, AT1G07550, AT1G07580, AT1G07650, AT1G07690, AT1G07710, AT1G07750,
AT1G07850, AT1G07990, AT1G08050, AT1G08160, AT1G08165, AT1G08220, AT1G08270, AT1G08315, AT1G08340, AT1G08350, AT1G08530, AT1G08610, AT1G08760, AT1G08940, AT1G09040, AT1G09050, AT1G09110, AT1G09170, AT1G09195, AT1G09250, AT1G09260, AT1G09320, AT1G09400, AT1G09410, AT1G09575,
AT1G09730, AT1G09740, AT1G09812, AT1G09820, AT1G09880, AT1G09920, AT1G09932, AT1G09980, AT1G10020, AT1G10095, AT1G10120, AT1G10300, AT1G10385, AT1G10455, AT1G10530, AT1G10610, AT1G10640, AT1G10660, AT1G10690, AT1G10747, AT1G10750, AT1G10810, AT1G10820, AT1G10850, AT1G10865,
AT1G10890, AT1G10900, AT1G11070, AT1G11112, AT1G11120, AT1G11125, AT1G11160, AT1G11170, AT1G11185, AT1G11210, AT1G11370, AT1G11380, AT1G11670, AT1G11700, AT1G11710, AT1G11730, AT1G11740, AT1G11820, AT1G11915, AT1G11925, AT1G11950, AT1G11960, AT1G12015, AT1G12100, AT1G12120,
AT1G12180, AT1G12190, AT1G12250, AT1G12380, AT1G12423, AT1G12440, AT1G12500, AT1G12590, AT1G12630, AT1G12672, AT1G12720, AT1G12805, AT1G13000, AT1G13160, AT1G13195, AT1G13200, AT1G13230, AT1G13240, AT1G13310, AT1G13360, AT1G13370, AT1G13380, AT1G13390, AT1G13485, AT1G13570,
AT1G13605, AT1G13640, AT1G13670, AT1G13920, AT1G13940, AT1G14010, AT1G14040, AT1G14048, AT1G14130, AT1G14180, AT1G14250, AT1G14340, AT1G14345, AT1G14480, AT1G14518, AT1G14570, AT1G14590, AT1G14600, AT1G14630, AT1G14640, AT1G14688, AT1G14710, AT1G14770, AT1G14820, AT1G14910,
AT1G14970, AT1G15045, AT1G15090, AT1G15130, AT1G15160, AT1G15175, AT1G15230, AT1G15290, AT1G15320, AT1G15330, AT1G15370, AT1G15410, AT1G15430, AT1G15450, AT1G15560, AT1G15650, AT1G15670, AT1G15740, AT1G15757, AT1G15840, AT1G15860, AT1G16000, AT1G16022, AT1G16040, AT1G16220,
AT1G16310, AT1G16500, AT1G16510, AT1G16520, AT1G16550, AT1G16630, AT1G16640, AT1G16670, AT1G16680, AT1G16750, AT1G16760, AT1G16790, AT1G16870, AT1G16960, AT1G17090, AT1G17145, AT1G17200, AT1G17230, AT1G17285, AT1G17340, AT1G17345, AT1G17430, AT1G17495, AT1G17500, AT1G17640,
AT1G17680, AT1G17780, AT1G17830, AT1G17910, AT1G18070, AT1G18090, AT1G18210, AT1G18270, AT1G18410, AT1G18460, AT1G18470, AT1G18530, AT1G18610, AT1G18680, AT1G18740, AT1G18770, AT1G18810, AT1G18900, AT1G19000, AT1G19010, AT1G19025, AT1G19040, AT1G19160, AT1G19320, AT1G19370,
AT1G19420, AT1G19430, AT1G19470, AT1G19500, AT1G19530, AT1G19560, AT1G19600, AT1G19620, AT1G19690, AT1G19810, AT1G19830, AT1G19835, AT1G19840, AT1G20132, AT1G20135, AT1G20240, AT1G20360, AT1G20380, AT1G20400, AT1G20470, AT1G20530, AT1G20550, AT1G20690, AT1G20730, AT1G20795,
AT1G20800, AT1G20820, AT1G20970, AT1G21000, AT1G21090, AT1G21140, AT1G21150, AT1G21160, AT1G21300, AT1G21320, AT1G21327, AT1G21350, AT1G21475, AT1G21480, AT1G21520, AT1G21528, AT1G21530, AT1G21560, AT1G21660, AT1G21670, AT1G21730, AT1G21738, AT1G21800, AT1G21810, AT1G21830,
AT1G21835, AT1G22030, AT1G22040, AT1G22060, AT1G22065, AT1G22080, AT1G22100, AT1G22110, AT1G22160, AT1G22170, AT1G22180, AT1G22190, AT1G22230, AT1G22330, AT1G22440, AT1G22480, AT1G22570, AT1G22600, AT1G22700, AT1G22810, AT1G22870, AT1G22882, AT1G23040, AT1G23074, AT1G23201,
AT1G23240, AT1G23330, AT1G23340, AT1G23350, AT1G23390, AT1G23440, AT1G23450, AT1G23700, AT1G23830, AT1G23910, AT1G23940, AT1G24000, AT1G24040, AT1G24060, AT1G24130, AT1G24145, AT1G24160, AT1G24210, AT1G24256, AT1G24320, AT1G24388, AT1G24420, AT1G25230, AT1G25240, AT1G25260,
AT1G25300, AT1G25320, AT1G25390, AT1G25472, AT1G25500, AT1G25570, AT1G26170, AT1G26190, AT1G26290, AT1G26330, AT1G26540, AT1G26550, AT1G26590, AT1G26610, AT1G26680, AT1G26730, AT1G26762, AT1G26773, AT1G26790, AT1G26911, AT1G26921, AT1G26930, AT1G26940, AT1G26950, AT1G26990,
AT1G27008, AT1G27020, AT1G27040, AT1G27050, AT1G27100, AT1G27110, AT1G27135, AT1G27170, AT1G27200, AT1G27210, AT1G27220, AT1G27240, AT1G27250, AT1G27290, AT1G27300, AT1G27330, AT1G27385, AT1G27461, AT1G27530, AT1G27570, AT1G27595, AT1G27620, AT1G27640, AT1G27660, AT1G27670,
AT1G27690, AT1G27752, AT1G27900, AT1G28002, AT1G28007, AT1G28020, AT1G28060, AT1G28070, AT1G28080, AT1G28090, AT1G28100, AT1G28135, AT1G28180, AT1G28190, AT1G28240, AT1G28260, AT1G28305, AT1G28327, AT1G28390, AT1G28395, AT1G28400, AT1G28510, AT1G28570, AT1G28580, AT1G28630,
AT1G29000, AT1G29025, AT1G29041, AT1G29080, AT1G29120, AT1G29160, AT1G29190, AT1G29290, AT1G29310, AT1G29320, AT1G29560, AT1G29600, AT1G29640, AT1G29650, AT1G29660, AT1G29670, AT1G29730, AT1G29740, AT1G29785, AT1G29820, AT1G29840, AT1G29850, AT1G29950, AT1G29965, AT1G30016,
AT1G30050, AT1G30060, AT1G30080, AT1G30090, AT1G30190, AT1G30260, AT1G30280, AT1G30282, AT1G30320, AT1G30340, AT1G30350, AT1G30430, AT1G30660, AT1G30690, AT1G30757, AT1G30760, AT1G30780, AT1G30820, AT1G30945, AT1G31050, AT1G31250, AT1G31310, AT1G31319, AT1G31355, AT1G31370,
AT1G31380, AT1G31440, AT1G31460, AT1G31485, AT1G31490, AT1G31530, AT1G31772, AT1G31780, AT1G31850, AT1G31900, AT1G31935, AT1G31940, AT1G31983, AT1G31990, AT1G32110, AT1G32190, AT1G32220, AT1G32250, AT1G32470, AT1G32520, AT1G32570, AT1G32650, AT1G32780, AT1G32860, AT1G32890,
AT1G32930, AT1G33070, AT1G33080, AT1G33102, AT1G33110, AT1G33170, AT1G33230, AT1G33250, AT1G33260, AT1G33300, AT1G33330, AT1G33440, AT1G33470, AT1G33475, AT1G33480, AT1G33510, AT1G33600, AT1G33607, AT1G33680, AT1G33700, AT1G33709, AT1G33740, AT1G33760, AT1G33950, AT1G34095,
AT1G34160, AT1G34230, AT1G34250, AT1G34270, AT1G34320, AT1G34400, AT1G34480, AT1G34510, AT1G34530, AT1G34590, AT1G34640, AT1G34660, AT1G34680, AT1G34904, AT1G35143, AT1G35190, AT1G35200, AT1G35210, AT1G35220, AT1G35270, AT1G35290, AT1G35330, AT1G35350, AT1G35375, AT1G35465,
AT1G35510, AT1G35513, AT1G35600, AT1G35660, AT1G35663, AT1G35745, AT1G35780, AT1G35840, AT1G35900, AT1G35930, AT1G35980, AT1G35990, AT1G36010, AT1G36020, AT1G36030, AT1G36060, AT1G36070, AT1G36095, AT1G36110, AT1G36140, AT1G36200, AT1G36210, AT1G36225, AT1G36230, AT1G36250,
AT1G36280, AT1G36350, AT1G36390, AT1G36420, AT1G36480, AT1G36510, AT1G36580, AT1G36620, AT1G36675, AT1G36700, AT1G36730, AT1G36732, AT1G36763, AT1G36880, AT1G36890, AT1G36910, AT1G36920, AT1G36922, AT1G36927, AT1G36933, AT1G36940, AT1G36942, AT1G36950, AT1G36960, AT1G36980,
AT1G36990, AT1G37020, AT1G37035, AT1G37037, AT1G37057, AT1G37110, AT1G37113, AT1G37120, AT1G38140, AT1G38149, AT1G38185, AT1G40091, AT1G40104, AT1G40470, AT1G41810, AT1G41840, AT1G41850, AT1G41860, AT1G42350, AT1G42390, AT1G42430, AT1G42450, AT1G42470, AT1G42480, AT1G42525,
AT1G42570, AT1G42580, AT1G42590, AT1G42700, AT1G42710, AT1G42816, AT1G42852, AT1G42924, AT1G43020, AT1G43030, AT1G43040, AT1G43120, AT1G43150, AT1G43171, AT1G43330, AT1G43387, AT1G43502, AT1G43575, AT1G43624, AT1G43675, AT1G43715, AT1G43730, AT1G43770, AT1G43810, AT1G43820,
AT1G43897, AT1G43910, AT1G43920, AT1G43997, AT1G44020, AT1G44160, AT1G44191, AT1G44286, AT1G44542, AT1G44608, AT1G44674, AT1G44740, AT1G44760, AT1G44780, AT1G44790, AT1G44830, AT1G44920, AT1G44940, AT1G45010, AT1G45040, AT1G45150, AT1G45160, AT1G45180, AT1G45207, AT1G45332,
AT1G46192, AT1G46552, AT1G47317, AT1G47340, AT1G47360, AT1G47370, AT1G47380, AT1G47390, AT1G47400, AT1G47410, AT1G47570, AT1G47610, AT1G47655, AT1G47670, AT1G47740, AT1G47765, AT1G47780, AT1G47813, AT1G47860, AT1G47900, AT1G47930, AT1G47980, AT1G48080, AT1G48150, AT1G48210,
AT1G48220, AT1G48290, AT1G48510, AT1G48530, AT1G48590, AT1G48598, AT1G48650, AT1G48670, AT1G48730, AT1G48745, AT1G48750, AT1G48780, AT1G48830, AT1G48840, AT1G48870, AT1G48900, AT1G48970, AT1G48980, AT1G49000, AT1G49110, AT1G49200, AT1G49210, AT1G49230, AT1G49250, AT1G49260,
AT1G49310, AT1G49370, AT1G49390, AT1G49460, AT1G49470, AT1G49475, AT1G49490, AT1G49580, AT1G49590, AT1G49610, AT1G49800, AT1G49850, AT1G49900, AT1G49930, AT1G50000, AT1G50020, AT1G50100, AT1G50110, AT1G50120, AT1G50220, AT1G50325, AT1G50380, AT1G50390, AT1G50410, AT1G50450,
AT1G50470, AT1G50570, AT1G50590, AT1G50630, AT1G50670, AT1G50732, AT1G50820, AT1G50950, AT1G50970, AT1G51035, AT1G51050, AT1G51080, AT1G51130, AT1G51172, AT1G51175, AT1G51300, AT1G51340, AT1G51355, AT1G51380, AT1G51410, AT1G51520, AT1G51538, AT1G51610, AT1G51670, AT1G51745,
AT1G51750, AT1G51802, AT1G51820, AT1G51830, AT1G51870, AT1G51970, AT1G51980, AT1G52110, AT1G52140, AT1G52190, AT1G52300, AT1G52315, AT1G52320, AT1G52460, AT1G52540, AT1G52560, AT1G52565, AT1G52600, AT1G52610, AT1G52630, AT1G52700, AT1G52820, AT1G52825, AT1G52990, AT1G53035,
AT1G53039, AT1G53040, AT1G53163, AT1G53180, AT1G53220, AT1G53330, AT1G53345, AT1G53350, AT1G53366, AT1G53380, AT1G53400, AT1G53410, AT1G53430, AT1G53560, AT1G53625, AT1G53633, AT1G53635, AT1G53645, AT1G53660, AT1G53705, AT1G53785, AT1G53980, AT1G54010, AT1G54020, AT1G54070,
AT1G54095, AT1G54120, AT1G54200, AT1G54310, AT1G54410, AT1G54430, AT1G54460, AT1G54600, AT1G54620, AT1G54820, AT1G54840, AT1G54860, AT1G54890, AT1G54950, AT1G54955, AT1G55070, AT1G55100, AT1G55200, AT1G55205, AT1G55207, AT1G55210, AT1G55265, AT1G55360, AT1G55475, AT1G55525,
AT1G55530, AT1G55550, AT1G55615, AT1G55680, AT1G55700, AT1G55710, AT1G55750, AT1G55760, AT1G55800, AT1G55820, AT1G55840, AT1G55928, AT1G55950, AT1G55960, AT1G56020, AT1G56100, AT1G56140, AT1G56210, AT1G56390, AT1G56415, AT1G56418, AT1G56460, AT1G56500, AT1G56610, AT1G56612,
AT1G56620, AT1G56640, AT1G56660, AT1G56670, AT1G56700, AT1G57610, AT1G57650, AT1G57670, AT1G57690, AT1G57710, AT1G57760, AT1G57775, AT1G57780, AT1G57790, AT1G57906, AT1G58025, AT1G58037, AT1G58050, AT1G58070, AT1G58090, AT1G58110, AT1G58120, AT1G58122, AT1G58130, AT1G58242,
AT1G58248, AT1G58400, AT1G58410, AT1G58420, AT1G58561, AT1G58590, AT1G58602, AT1G59453, AT1G59535, AT1G59740, AT1G59780, AT1G59885, AT1G60060, AT1G60070, AT1G60120, AT1G60160, AT1G60310, AT1G60560, AT1G60610, AT1G60640, AT1G60670, AT1G60783, AT1G60820, AT1G60990, AT1G60995,
AT1G61105, AT1G61165, AT1G61240, AT1G61255, AT1G61260, AT1G61270, AT1G61320, AT1G61350, AT1G61353, AT1G61360, AT1G61370, AT1G61390, AT1G61600, AT1G61650, AT1G61660, AT1G61667, AT1G61710, AT1G61730, AT1G61740, AT1G61760, AT1G61840, AT1G61850, AT1G61860, AT1G61890, AT1G61900,
AT1G61910, AT1G61920, AT1G61970, AT1G61980, AT1G62030, AT1G62045, AT1G62085, AT1G62120, AT1G62170, AT1G62250, AT1G62270, AT1G62301, AT1G62305, AT1G62310, AT1G62320, AT1G62420, AT1G62421, AT1G62450, AT1G62480, AT1G62520, AT1G62550, AT1G62660, AT1G62760, AT1G62766, AT1G62863,
AT1G62870, AT1G62880, AT1G62950, AT1G62970, AT1G63010, AT1G63100, AT1G63105, AT1G63170, AT1G63200, AT1G63220, AT1G63295, AT1G63300, AT1G63410, AT1G63420, AT1G63430, AT1G63470, AT1G63480, AT1G63520, AT1G63660, AT1G63720, AT1G63730, AT1G63740, AT1G63750, AT1G63850, AT1G63855,
AT1G63950, AT1G63960, AT1G64100, AT1G64180, AT1G64195, AT1G64235, AT1G64290, AT1G64355, AT1G64385, AT1G64450, AT1G64510, AT1G64540, AT1G64580, AT1G64610, AT1G64620, AT1G64625, AT1G64700, AT1G64760, AT1G64850, AT1G64880, AT1G64890, AT1G64920, AT1G65010, AT1G65020, AT1G65030,
AT1G65032, AT1G65050, AT1G65150, AT1G65270, AT1G65342, AT1G65352, AT1G65481, AT1G65570, AT1G65690, AT1G65750, AT1G65760, AT1G65780, AT1G65810, AT1G65830, AT1G65850, AT1G65875, AT1G65920, AT1G65940, AT1G66060, AT1G66080, AT1G66100, AT1G66173, AT1G66180, AT1G66210, AT1G66235,
AT1G66245, AT1G66250, AT1G66345, AT1G66430, AT1G66450, AT1G66460, AT1G66490, AT1G66510, AT1G66650, AT1G66660, AT1G66720, AT1G66760, AT1G66870, AT1G66900, AT1G67000, AT1G67050, AT1G67120, AT1G67150, AT1G67160, AT1G67240, AT1G67250, AT1G67325, AT1G67328, AT1G67340, AT1G67350,
AT1G67365, AT1G67420, AT1G67480, AT1G67530, AT1G67645, AT1G67660, AT1G67700, AT1G67720, AT1G67780, AT1G67785, AT1G67792, AT1G67800, AT1G67820, AT1G67865, AT1G67880, AT1G67890, AT1G67900, AT1G68140, AT1G68220, AT1G68230, AT1G68238, AT1G68240, AT1G68330, AT1G68340, AT1G68350,
AT1G68360, AT1G68400, AT1G68430, AT1G68470, AT1G68490, AT1G68500, AT1G68570, AT1G68580, AT1G68585, AT1G68700, AT1G68710, AT1G68780, AT1G68810, AT1G68820, AT1G68905, AT1G68920, AT1G68935, AT1G68970, AT1G68980, AT1G69030, AT1G69140, AT1G69170, AT1G69210, AT1G69250, AT1G69252,
AT1G69280, AT1G69300, AT1G69420, AT1G69480, AT1G69485, AT1G69520, AT1G69570, AT1G69572, AT1G69580, AT1G69660, AT1G69710, AT1G69760, AT1G69790, AT1G69825, AT1G69860, AT1G69900, AT1G69910, AT1G69950, AT1G69990, AT1G70000, AT1G70020, AT1G70030, AT1G70080, AT1G70100, AT1G70110,
AT1G70130, AT1G70185, AT1G70220, AT1G70270, AT1G70280, AT1G70400, AT1G70420, AT1G70470, AT1G70505, AT1G70518, AT1G70550, AT1G70740, AT1G70770, AT1G70780, AT1G70782, AT1G70810, AT1G70870, AT1G70885, AT1G70944, AT1G70960, AT1G70970, AT1G70985, AT1G70990, AT1G71015, AT1G71110,
AT1G71150, AT1G71240, AT1G71410, AT1G71420, AT1G71691, AT1G71695, AT1G71760, AT1G71828, AT1G71840, AT1G71870, AT1G71900, AT1G72010, AT1G72070, AT1G72180, AT1G72190, AT1G72200, AT1G72210, AT1G72220, AT1G72250, AT1G72270, AT1G72416, AT1G72430, AT1G72490, AT1G72500, AT1G72570,
AT1G72580, AT1G72690, AT1G72800, AT1G72810, AT1G72840, AT1G72880, AT1G72890, AT1G72960, AT1G73020, AT1G73066, AT1G73180, AT1G73200, AT1G73350, AT1G73380, AT1G73390, AT1G73400, AT1G73430, AT1G73530, AT1G73580, AT1G73600, AT1G73660, AT1G73850, AT1G73875, AT1G73890, AT1G74010,
AT1G74150, AT1G74205, AT1G74220, AT1G74240, AT1G74440, AT1G74458, AT1G74630, AT1G74680, AT1G74730, AT1G74750, AT1G74790, AT1G74840, AT1G74940, AT1G75000, AT1G75050, AT1G75060, AT1G75200, AT1G75210, AT1G75295, AT1G75360, AT1G75388, AT1G75510, AT1G75530, AT1G75580, AT1G75600,
AT1G75620, AT1G75710, AT1G75730, AT1G75760, AT1G75800, AT1G75810, AT1G75860, AT1G75880, AT1G75890, AT1G75891, AT1G75900, AT1G75920, AT1G75980, AT1G75990, AT1G76010, AT1G76070, AT1G76110, AT1G76140, AT1G76190, AT1G76250, AT1G76270, AT1G76350, AT1G76360, AT1G76400, AT1G76405,
AT1G76590, AT1G76600, AT1G76610, AT1G76620, AT1G76660, AT1G76700, AT1G76728, AT1G76770, AT1G76780, AT1G76800, AT1G76830, AT1G76870, AT1G76878, AT1G76880, AT1G76892, AT1G76940, AT1G76954, AT1G76994, AT1G77020, AT1G77040, AT1G77060, AT1G77095, AT1G77145, AT1G77260, AT1G77290,
AT1G77330, AT1G77480, AT1G77525, AT1G77540, AT1G77570, AT1G77600, AT1G77610, AT1G77640, AT1G77655, AT1G77660, AT1G77670, AT1G77680, AT1G77750, AT1G77765, AT1G77855, AT1G77890, AT1G77910, AT1G77930, AT1G77992, AT1G78060, AT1G78070, AT1G78095, AT1G78110, AT1G78140, AT1G78170,
AT1G78200, AT1G78250, AT1G78280, AT1G78450, AT1G78820, AT1G78860, AT1G78865, AT1G78890, AT1G78895, AT1G78922, AT1G78930, AT1G79030, AT1G79070, AT1G79120, AT1G79170, AT1G79190, AT1G79240, AT1G79420, AT1G79480, AT1G79520, AT1G79570, AT1G79620, AT1G79630, AT1G79720, AT1G79740,
AT1G79780, AT1G79870, AT1G79990, AT1G80030, AT1G80060, AT1G80120, AT1G80133, AT1G80170, AT1G80200, AT1G80220, AT1G80360, AT1G80450, AT1G80510, AT1G80520, AT1G80610, AT1G80620, AT1G80630, AT1G80640, AT1G80745, AT1G80810, AT1G80831, AT1G80870, AT1G80940, AT1G80960, AT2G01008,
AT2G01010, AT2G01020, AT2G01023, AT2G01060, AT2G01130, AT2G01210, AT2G01220, AT2G01240, AT2G01275, AT2G01410, AT2G01460, AT2G01554, AT2G01560, AT2G01710, AT2G01755, AT2G01818, AT2G01820, AT2G01840, AT2G01900, AT2G01913, AT2G01970, AT2G01990, AT2G02060, AT2G02190, AT2G02210,
AT2G02430, AT2G02490, AT2G02620, AT2G02630, AT2G02680, AT2G02700, AT2G02795, AT2G02880, AT2G02910, AT2G03110, AT2G03240, AT2G03250, AT2G03260, AT2G03280, AT2G03291, AT2G03300, AT2G03350, AT2G03420, AT2G03490, AT2G03500, AT2G03630, AT2G03650, AT2G03700, AT2G03740, AT2G03770,
AT2G03790, AT2G03810, AT2G03920, AT2G03930, AT2G03934, AT2G03972, AT2G03990, AT2G04020, AT2G04036, AT2G04037, AT2G04047, AT2G04050, AT2G04070, AT2G04090, AT2G04115, AT2G04200, AT2G04220, AT2G04250, AT2G04260, AT2G04305, AT2G04340, AT2G04360, AT2G04460, AT2G04515, AT2G04540,
AT2G04650, AT2G04675, AT2G04700, AT2G04740, AT2G04770, AT2G04795, AT2G04820, AT2G04925, AT2G05020, AT2G05025, AT2G05110, AT2G05150, AT2G05200, AT2G05240, AT2G05270, AT2G05294, AT2G05360, AT2G05390, AT2G05420, AT2G05500, AT2G05540, AT2G05550, AT2G05580, AT2G05590, AT2G05600,
AT2G05632, AT2G05640, AT2G05647, AT2G05750, AT2G05760, AT2G05812, AT2G05910, AT2G05930, AT2G05935, AT2G05970, AT2G05980, AT2G06020, AT2G06040, AT2G06140, AT2G06180, AT2G06280, AT2G06400, AT2G06410, AT2G06420, AT2G06500, AT2G06562, AT2G06750, AT2G06760, AT2G06770, AT2G06822,
AT2G06875, AT2G06880, AT2G06973, AT2G06985, AT2G07020, AT2G07042, AT2G07070, AT2G07090, AT2G07155, AT2G07170, AT2G07180, AT2G07210, AT2G07270, AT2G07300, AT2G07310, AT2G07420, AT2G07520, AT2G07521, AT2G07550, AT2G07704, AT2G07716, AT2G07780, AT2G07788, AT2G07791, AT2G07806,
AT2G07811, AT2G07835, AT2G07880, AT2G08986, AT2G09900, AT2G10020, AT2G10160, AT2G10253, AT2G10256, AT2G10260, AT2G10265, AT2G10420, AT2G10537, AT2G10590, AT2G10605, AT2G10614, AT2G10730, AT2G10735, AT2G10820, AT2G10940, AT2G10960, AT2G10965, AT2G10975, AT2G10980, AT2G10990,
AT2G11040, AT2G11135, AT2G11150, AT2G11165, AT2G11220, AT2G11240, AT2G11320, AT2G11330, AT2G11350, AT2G11410, AT2G11462, AT2G11600, AT2G11630, AT2G11820, AT2G11870, AT2G12325, AT2G12330, AT2G12340, AT2G12385, AT2G12390, AT2G12400, AT2G12410, AT2G12450, AT2G12462, AT2G12510,
AT2G12640, AT2G12650, AT2G12760, AT2G12770, AT2G12910, AT2G13110, AT2G13115, AT2G13118, AT2G13150, AT2G13170, AT2G13295, AT2G13300, AT2G13363, AT2G13431, AT2G13440, AT2G13450, AT2G13460, AT2G13463, AT2G13469, AT2G13470, AT2G13500, AT2G13590, AT2G13630, AT2G13705, AT2G13720,
AT2G13760, AT2G13840, AT2G13851, AT2G13900, AT2G13940, AT2G13990, AT2G14060, AT2G14090, AT2G14110, AT2G14180, AT2G14190, AT2G14200, AT2G14206, AT2G14220, AT2G14270, AT2G14280, AT2G14290, AT2G14370, AT2G14500, AT2G14510, AT2G14520, AT2G14690, AT2G14692, AT2G14700, AT2G14730,
AT2G14790, AT2G14793, AT2G14810, AT2G14840, AT2G14843, AT2G14860, AT2G14940, AT2G14950, AT2G15010, AT2G15020, AT2G15025, AT2G15045, AT2G15100, AT2G15160, AT2G15170, AT2G15250, AT2G15260, AT2G15270, AT2G15320, AT2G15340, AT2G15360, AT2G15440, AT2G15500, AT2G15695, AT2G15710,
AT2G15720, AT2G15730, AT2G15760, AT2G15800, AT2G15830, AT2G15840, AT2G16000, AT2G16005, AT2G16019, AT2G16050, AT2G16140, AT2G16180, AT2G16200, AT2G16210, AT2G16240, AT2G16270, AT2G16290, AT2G16405, AT2G16460, AT2G16530, AT2G16535, AT2G16560, AT2G16592, AT2G16595, AT2G16690,
AT2G16730, AT2G16760, AT2G16810, AT2G16840, AT2G16870, AT2G16881, AT2G16900, AT2G16930, AT2G16940, AT2G16980, AT2G16990, AT2G17036, AT2G17055, AT2G17060, AT2G17110, AT2G17115, AT2G17140, AT2G17150, AT2G17295, AT2G17305, AT2G17442, AT2G17460, AT2G17540, AT2G17723, AT2G17760,
AT2G17860, AT2G17880, AT2G17920, AT2G17930, AT2G17970, AT2G18010, AT2G18070, AT2G18140, AT2G18150, AT2G18162, AT2G18180, AT2G18190, AT2G18193, AT2G18220, AT2G18240, AT2G18410, AT2G18420, AT2G18480, AT2G18530, AT2G18540, AT2G18570, AT2G18590, AT2G18750, AT2G18770, AT2G18780

Transcription factor: DOF1 (AT1G51700)
